# adenosine-triphosphate

Organism: Homo sapiens
Source: Harmonizome dataset Phosphosite Textmining Biological Term Annotations
Set type: biological term
Association: protein-biological term associations by occurrence of biological term in abstracts of publications describing phosphosite on protein
Measurement: association by text-mining

Genes (248):
ABCA4, ABCC8, ABCC9, ABI1, ABL1, ACACA, ACACB, ACLY, AKT1, AKT2, AKT3, ANXA1, AQP2, ASS1, ATF2, ATM, ATP1A1, ATP2A1, ATP7A, ATP7B, BAD, BCKDHA, BLM, BRAF, BRSK1,
BTK, CALD1, CALM1, CAMK1, CAMK2A, CAMK2B, CAMKK1, CASP9, CAV1, CDC25C, CDC37, CDK1, CDK11B, CDK2, CDK7, CDK9, CEACAM1, CFL1, CFTR, CHCHD3, CHEK1, CHEK2, CKM, CNGA1, CNGB3,
COX4I1, COX5A, CREB1, CRKL, CSNK2A1, CTPS1, CYCS, DCTN1, DEK, DLG2, DLG4, DNM1L, EEF2, EEF2K, EGFR, EIF4EBP1, EIF4G1, EIF4G3, ELAVL1, ENPP1, ENPP2, ENPP3, ESR1, EZR, FEN1,
FLT1, FOXO1, FXYD1, GAB1, GABRG2, GAD1, GCK, GFPT2, GJA1, GRIA1, GRIA2, GRIK2, GRIN1, GRIN2B, GSK3A, GSK3B, GUCY1B1, H2AX, H3-3A, HDAC5, HMGA1, HNRNPK, HSP90AA1, HSP90AB1, HSPA5,
IFI16, IGF1R, IKBKE, INSR, IRAK4, IRS1, IRS2, ITPR1, JAK2, JAK3, JUN, KATNA1, KCNJ1, KCNJ11, KCNJ8, KCNN4, KDELR1, KDR, KRT8, LGALS3, LIMK1, LMNA, MAP2K1, MAP2K2, MAP2K4,
MAP3K5, MAPK1, MAPK12, MAPK14, MAPK3, MAPK7, MAPK8, MAPK9, MAPKAPK2, MAPT, MBP, MCM2, MORC2, MPZ, MT-CO2, MTOR, MYC, MYL12B, MYLK2, MYO6, NACA, NCAPD3, NCAPG, NCAPH, NDEL1,
NME1, NOS1, NOS3, NPR1, NPR2, NR1H4, NSF, NSFL1C, P2RX1, P2RX2, P2RX3, P2RX7, PAK1, PDC, PDHA1, PDIA6, PDPK1, PFKFB2, PFKL, PGAM1, PHF8, PI4KB, PKD2, PKM, PLA2G4A,
PLCG1, PLK2, PLN, POLR2A, PPP1R12A, PPP1R12C, PPP1R1B, PPP1R2, PRKAA1, PRKAA2, PRKACA, PRKCA, PRKCB, PRKCD, PRKCE, PRKD1, PTK2, PTPN5, PYGM, RAD51, RAF1, RALA, RB1, RELA, RET,
RIGI, RPA2, RPS6, RPS6KA3, RPS6KA5, RPS6KB1, RPTOR, RRN3, RYR2, SHANK3, SLC18A2, SLC25A4, SMC1A, SRC, STAT1, STAT3, STAT4, STAT5A, STK39, STXBP1, SYNGAP1, TACC3, TBK1, TBXA2R, TEK,
TGFBR2, TH, TK1, TNNI3, TNP2, TP53, TRPC5, TRPM4, TRPM6, TRPV1, TRPV6, TSC2, TXK, UBXN1, UBXN2B, UPF1, VASP, VCP, VCPIP1, VDAC1, VIM, VRK1, YWHAZ
